Gene list: ENFLURANE
Species: Homo sapiens
Database: Harmonizome dataset DGIdb Drug Targets 2026
Description: An ether in which the oxygen atom is connected to 2-chloro-1,1,2-trifluoroethyl and difluoromethyl groups. (Chemical Entities of Biological Interest Ontology, CHEBI_4792)
Link: https://dgidb.org/results?searchType=drug&searchTerms=ENFLURANE
Set type: drug
Association: protein-drug associations by data aggregation and curation
Measurement: association by data aggregation

Genes (31):
RYR1, ATP2C1, ATP5F1D, MT-ND1, KCNK18, KCNA1, CACNA1S, GLRA1, KCNK9, KCNK3, KCNK2, GLRB, KCNK10, KCNMA1, GRIA1, GABRA1, GABRQ, GABRG1, GABRE, GABRD, GABRB3, GABRB1, GABRG2, GABRP, GABRB2,
GABRG3, GABRA4, GABRA6, GABRA3, GABRA2, GABRA5
